# blue iris (physical finding)

Organism: Homo sapiens
Source: Enrichr library DisGeNET
Set type: genes associated with a disease
Resource: https://www.disgenet.org

Genes (18):
EDN3 EDNRB ELN HERC2 MITF MLXIPL OCA2 PAH PAX3 PDE4D PRKAR1A SLC45A2 SOS1 SOX10 TP63 TYR UBE3A UROC1
